nuclear pore organization
Drosophila melanogaster, Gene Ontology annotations

A process that is carried out at the cellular level which results in the assembly, arrangement of constituent parts, or disassembly of the nuclear pore.

Identifier: GO:0006999
Synonyms: nuclear pore organisation
Parent terms: is a nucleus organization; is a protein-containing complex organization
Child terms with annotated genes: nuclear pore complex assembly (4)
Aspect: biological process
Evidence codes: IBA biological aspect of ancestor; IMP mutant phenotype; ISS sequence or structural similarity

Genes annotated directly (5):
- Nup153 (Nucleoporin 153kD): involved in, IMP PMID:17682050
- Nup35 (Nucleoporin 35kDa): involved in, ISS; IBA
- Nup205 (Nucleoporin 205kD): involved in, ISS; IBA
- Ndc1 (Nuclear division cycle 1): involved in, IBA
- Nup54 (Nucleoporin 54kD): involved in, IBA

Genes annotated directly: involved in, ISS (4):
Gp210, Nup188, Nup93-1, Nup93-2

Further genes annotated to more specific terms (3):
emb, Nup358, Ran
